Organism: Caenorhabditis elegans
Source: WormEnrichr library WikiPathways 2018
Set type: genes taking part in a curated pathway

Genes (16):
acaa-2 acly-1 acs-13 acs-17 acs-19 acs-4 C32E8.9 decr-1.1 ech-2 ech-6 F54C8.1 fasn-1 fat-5 mecr-1 pyc-1 Y25C1A.13

Gene set: Fatty Acid Biosynthesis WP38
